Disease: Cryptogenic Chronic Hepatitis
Species: Homo sapiens
Database: DisGeNET, curated associations
UMLS: C0524611
Class: Disease or Syndrome

Associated genes (22):
- ACTA2 (actin alpha 2, smooth muscle): score 0.30; CTD; 1 papers
- ATOX1 (antioxidant 1 copper chaperone): score 0.30; CTD; 1 papers
- ATP7A (ATPase copper transporting alpha): score 0.30; CTD; 1 papers
- CASP3 (caspase 3): score 0.30; CTD; 1 papers
- CAT (catalase): score 0.30; CTD; 1 papers
- CP (ceruloplasmin): score 0.30; CTD; 1 papers
- GPX1 (glutathione peroxidase 1): score 0.30; CTD; 1 papers
- HGF (hepatocyte growth factor): score 0.30; CTD; 1 papers
- IFNA2 (interferon alpha 2): score 0.30; CTD; 1 papers
- KRT7 (keratin 7): score 0.30; CTD; 1 papers
- KRT19 (keratin 19): score 0.30; CTD; 1 papers
- SMAD2 (SMAD family member 2): score 0.30; CTD; 1 papers
- MET (MET proto-oncogene, receptor tyrosine kinase): score 0.30; CTD; 1 papers
- MKI67 (marker of proliferation Ki-67): score 0.30; CTD; 1 papers
- MT1A (metallothionein 1A): score 0.30; CTD; 1 papers
- SOD1 (superoxide dismutase 1): score 0.30; CTD; 1 papers
- STAT3 (signal transducer and activator of transcription 3): score 0.30; CTD; 1 papers
- TGFB1 (transforming growth factor beta 1): score 0.30; CTD; 1 papers
- CCS (copper chaperone for superoxide dismutase): score 0.30; CTD; 1 papers
- COX17 (cytochrome c oxidase copper chaperone COX17): score 0.30; CTD; 1 papers
- GNMT (glycine N-methyltransferase): score 0.30; CTD; 1 papers
- COMMD1 (copper metabolism domain containing 1): score 0.30; CTD; 2 papers
